Set: chrX
Species: Homo sapiens
Database: Enrichr library Chromosome Location hg19
Set type: genes lying in a chromosome band
Resource: http://hgdownload.cse.ucsc.edu/downloads.html

Genes (1134):
MIR4328, MIR6086, SPACA5B, MIR450A1, LINC02154, UPF3B, ARSD, KDM5C, GCNA, MIR891A, CPXCR1, CT45A2, TSIX, TCEANC, ZC3H12B, H2AB1, OPN1MW, UBL4A, MAGED2, TEX11, LOC100101478, DGAT2L6, NONO, PDK3, FRMD8P1,
FIRRE, DIAPH2-AS1, SUPT20HL2, NAP1L6P, ARHGEF9-IT1, SLC25A14, PAGE1, HS6ST2-AS1, CT47A8, MIR7641-2, ZRSR2, LINC00850, NYX, PPEF1-AS1, IGBP1, LINC01284, TBL1X, UBQLN2, UBA1, VEGFD, HEPH, MIR513B, MAP3K15, SRPX, LOC105373383,
FHL1, DMRTC1, SPIN2B, GPR119, CRIPTO3, TCEAL3, PPP2R3B, GAGE1, ZCCHC13, CT47A4, ARR3, IQSEC2, GPR50-AS1, RENBP, LHFPL1, SLC6A8, MAGEA9, FAM133A, PDZD4, ATP7A, MIR548F5, CLDN2, SHOX, BEX4, MIR6134,
GLUD2, ZNF630-AS1, ARMCX3, STAG2, CENPVL1, AMOT, PLXNA3, ARMCX1, DNASE1L1, EBP, CTPS2, MIR224, MOSPD1, TFE3, PORCN, ARMCX5-GPRASP2, CT47A7, DGKK, COL4A6, SPACA5, FOXP3, RPL36A-HNRNPH2, CCNQ, MIR374C, SOX3,
GAB3, MAGEB1, LCA10, VCX2, BEX5, SLC7A3, BEX3, MORF4L2, MIR509-2, LOC101928627, BTK, PUDP, EDA, RPS26P11, MAGEE1, F9, AKAP4, TLR7, MIR6894, TASL, SMIM9, GEMIN8, KLHL34, FAM120C, MIR548AJ2,
SLC25A5-AS1, PPEF1, KLHL13, LINC01456, PDHA1, ITIH6, CHIC1, MAGEB6, TGIF2LX, GSPT2, MIR3202-1, ASB12, PLS3-AS1, ASB9, CT45A6, ESX1, GLOD5, SLC25A5, SATL1, TLR8-AS1, MIR507, FAM3A, SPANXA2, HMGB3, RGN,
ARMCX4, UBE2DNL, ASB11, PRAF2, LOC101928402, DYNLT3, SSX4, LINC00629, MIR3202-2, MAGEA2B, SMC1A, PLCXD1, SMIM10, GRIPAP1, CDR1, LOC101928358, F8, RRAGB, CT47A11, MIR548M, NUP62CL, FAM226B, DCAF12L1, MIR4454, NUDT11,
XPNPEP2, CENPI, NAP1L3, GPC3, LOC100506790, VBP1, H2AP, TEX13C, PAGE4, ZBTB33, RBM41, RAB40A, MIRLET7F2, ZNF674, PIM2, TCEAL5, CSAG4, LOC389906, HDAC8, ARSF, MIR6857, EGFL6, GABRE, FTX, STK26,
ZNF41, PHKA2, TAF7L, KCNE5, CA5BP1, STEEP1, MIR105-2, P2RY10, TIMP1, DDX11L16, FAM226A, C1GALT1C1, MIR500B, SNORA69, XAGE1B, CT45A8, ATXN3L, XG, MAGEB3, BCOR, CTAG1B, LOC286437, LINC00892, HTR2C, ATP6AP2,
LANCL3, NDP, TNMD, WASIR1, GAGE12J, LRCH2, MIR888, MORF4L2-AS1, RPS4X, MIR222, TSPYL2, PNCK, RAB39B, TBX22, PNMA3, GPM6B, HCFC1-AS1, PABPC1L2B, SHROOM2, INE2, LINC00891, UXT, CHM, ZBED1, TBC1D25,
CXCR3, FLJ44635, PJA1, AP1S2, CT47A6, CT45A7, MTMR8, RBMX, NHS, HAUS7, IRAK1, SNORA70, FGF16, PHKA2-AS1, MAGEA10, JADE3, MAGEB5, TLR8, MOSPD2, MIR1184-1, ARHGAP6, ACE2-DT, RTL8B, SRD5A1P1, SPIN2A,
NXT2, APOO, PWWP3B, OFD1, SHROOM4, ABCB7, MIR892B, RBBP7, INGX, MAGEA6, ASMTL-AS1, TFDP3, MAGEB4, GLRA4, MIR374A, ZFP92, POF1B, DOCK11, ZXDA, SYTL5, MIR509-1, RPL39, PRRG1, FUNDC2, RAI2,
TSR2, TENM1, RPL10, HDAC6, MIR92A2, TRMT2B, MAGEA9B, UBE2A, ARL13A, PHEX, FAM47B, F8A2, HCCS, H2AB3, ZXDB, PAK3, LOC105373338, HPRT1, TCEAL2, KDM6A, CXorf58, SNORA109, LOC389895, HS6ST2, LOC645188,
SPANXN3, FAM236A, DIAPH2, LAGE3, SUV39H1, CETN2, ZFX, SRPX2, GABRQ, DRP2, PCYT1B-AS1, MIR651, MIR4536-1, ALG13, DMD, LAMP2, MCF2, WDR45, UXT-AS1, H2AB2, MIR1264, GAGE2B, IGSF1, GRIA3, LOC105373378,
BRCC3, ARMCX2, LONRF3, MIR513A2, GAGE2A, MAP2K4P1, ZFX-AS1, TAB3, PQBP1, OTC, PAGE3, DUSP21, LOC100533997, CCDC120, FAM9C, BCAP31, CLIC2, SNORA11D, COX7B, MIR363, USP27X-DT, ETDB, RTL8A, SMS, SOWAHD,
F8A3, NOX1, ARAF, GPR82, PIR-FIGF, TAF9B, FMR1-AS1, MIR320D2, NALF2, XIST, ARSD-AS1, MIR23C, TAB3-AS1, NXF2B, MIR652, TSC22D3, EMD, GAGE13, PBDC1, MAGIX, XIAP, CSF2RA, MIR1277, RTL5, SLC16A2,
MIR514B, MSL3, RAB41, LPAR4, RTL9, MIR3672, DANT2, LOC101928495, MIR3978, APEX2, PHKA1-AS1, GAGE12F, MIR502, GAGE12C, ZNF75D, S100G, RPL36A, RHOXF1, RAP2C, ARSL, ARHGAP4, CT47A3, CHMP1B2P, MORC4, TMSB15B,
SNORA56, TBC1D8B, ZIC3, LOC401585, CXorf49B, TRAPPC2, H2BW1, GYG2, TIMM17B, MPC1L, WWC3, ATP6AP1-DT, SYP, ATP11C, GDI1, MAGEA11, CNKSR2, WNK3, ELF4, LINC01402, ADGRG4, CYLC1, MIR548I4, TMLHE-AS1, PSMD10,
SSX3, SPANXB1, MAGEB18, H2BW4P, FATE1, MIR890, USP51, ANOS1, CXorf51A, CCNB3, GAGE4, PHEX-AS1, LINC01186, KLHL4, MIR503HG, PRRG3, LOC101928389, STS, ARSH, MIR4768, SPANXC, PABPC5-AS1, BMX, MAGEA4, SUPT20HL1,
FTHL17, CT47A10, LOC105373300, TSPAN7, MIR764, NKAP, RTL3, MIR934, CT55, CD99P1, MIR514A2, MIR6087, MIR221, GAGE7, EIF1AX-AS1, H2BW2, SPANXA1, USP9X, MIR3690, MIR1298, SH2D1A, IL1RAPL1, MIR892A, LINC01546, ZNF280C,
BMP15, CDKL5, CDK16, CCDC160, LOC101059915, G6PD, RPA4, PNPLA4, KCND1, ADGRG2, DLG3, POU3F4, MAP7D2, SNORA35B, TMLHE, GPRASP3, WAS, CT45A9, SYTL4, NR0B1, BGN, BCYRN1, DMRTC1B, EOLA1-DT, NHS-AS1,
CACNA1F, ACSL4, CSAG1, FAM156B, ARMCX5, PCSK1N, TMEM47, RHOXF1P1, NKRF, AWAT1, VENTXP1, CENPVL2, SPANXN5, MSN, FAAH2, MIR1468, LOC392452, RNF128, PGK1, CXXC1P1, GPRASP1, RNF113A, LOC729609, IL3RA, ZNF674-AS1,
AR, NCBP2L, TSPAN6, MTCP1, FAM47C, SNORA11E, INTS6L, IRS4, ACE2, NLRP2B, RAP2C-AS1, CT47B1, CFAP47, AIFM1, RAB40AL, BEND2, MCTS1, MIR664B, MIR766, PCDH19, MIR20B, GAGE8, ZNF630, PDZD11, MIR548AM,
LINC01545, ARHGEF6, MAGED4B, MAGEB17, NXF3, XACT, GPR143, FAM236D, HSD17B10, FRMPD4, MID1, LINC01204, CHST7, JPX, MAGEA5P, LINC01285, FAM199X, DLG3-AS1, GUCY2F, GS1-600G8.3, TMEM35A, TMSB4X, MIR105-1, LINC00106, PTCHD1-AS,
MIR6858, CT47A5, RIBC1, SCML1, NSDHL, UPRT, SSX5, SLC35A2, PPP1R2C, MIR548AX, SNORD3E, ARMCX6, KIF4A, MIR542, MIR188, KLF8, BRWD3, SERPINA7, CFP, MTM1, PRPS1, HMGN5, GAGE6, MIR1321, MIR508,
VCX3A, ZNF182, PPP4R3C, ERAS, MIR3915, SSX6P, TCEAL6, SMPX, MAGEB16, GDPD2, ARHGEF9, ZC4H2, LOC100132741, PIR, NXF2, CXorf49, RHOXF2, AMER1, RLIM, PHKA1, GAGE12B, ZCCHC12, PRPS2, STARD8, OTUD6A,
ALAS2, TAF1, RAB9B, CT45A3, PLS3, FGD1, GAGE10, GPR34, KANTR, OR13H1, DCAF8L2, MIR503, LINC01560, OTUD5, SMIM10L2B-AS1, EOLA2-DT, LINC01203, PRR32, SEPTIN6, GATA1, TMEM31, OPN1MW2, MIR514A3, MED12, PABPC1L2B-AS1,
USP26, FAM156A, LOC105373368, CD40LG, SCARNA23, ASMTL, TEX13A, TREX2, PLXNB3, TXLNG, MED14OS, LINC00269, LINC00632, TCEAL8, MIR506, MIR452, VCX, TIMM8A, FAM9A, DUSP9, RBMX2, LOC101927501, MTMR1, MIR718, ZMYM3,
MIR424, PRKX, PAGE2, KIAA1210, FAM50A, MIR6089, LOC101928437, ELK1, CMC4, SLC9A7, NAP1L2, BEX2, LOC101927635, ARHGAP36, XAGE2, SMIM10L2A, EZHIP, AMMECR1, SNORA11G, P2RY4, MAGED4, L1CAM, VCF2, VGLL1, LINC01201,
SPANXN4, MIR8088, RAB9A, LINC00102, LOC105373185, SNORA36A, CT45A10, PABIR3, DCX, SNORA48B, RIPPLY1, CLCN5, PABPC5, TMEM187, DKC1, LOC101927830, LOC101928336, MAGEA2, VSIG1, MIR450B, HTATSF1, PIN4, TTC3P1, CBLL2, SERTM2,
MIR2114, NAA10, SNORD96B, PLP1, GLRA2, ZNF711, UBE2NL, LINC01282, NLGN4X, FOXR2, PLAC1, CYSLTR1, CXorf38, CT45A1, MIR660, MIR504, CD99, EOLA2, CXorf66, LAS1L, USP11, INE1, RBM10, XRCC6P5, TRPC5,
USP27X, DIPK2B, FUNDC1, MIR548AN, SAT1, TAFAZZIN, LOC105377213, MIR4330, OGT, PCDH11X, SPANXA2-OT1, MIR545, CHRDL1, MAGEA8-AS1, AVPR2, PABIR2, DNAAF6, SNORA11C, MIR1184-3, GAGE2D, TCEAL4, MIR4770, BEX1, MID1IP1-AS1, DDX53,
MIR1184-2, HSFX2, MAMLD1, LOC105373156, AFF2, XAGE5, MPP1, MIR384, MAGEC1, KLHL15, IKBKG, ZNF275, GPR50, TCEAL1, EFNB1, RNU6-2, MIR1911, FAM223B, TRO, IL13RA1, AKAP17A, ASMT, FGF13-AS1, RAB33A, SSX7,
TEX28, PGAM4, ATG4A, CXorf51B, POLA1, FOXO4, ITGB1BP2, VMA21, SSX2, MIR891B, SSR4, MIR6895, OPN1LW, MIR325HG, RBM3, MIR510, TMSB15A, NXF5, SLC38A5, UTP14A, PLP2, ATP6AP1, ZNF81, PASD1, SNORA35,
TCEAL7, ATP1B4, ACOT9, MIR361, MAGEA8, ATP2B3, PHF8, MIR362, LOC101928201, AWAT2, RPGR, CA5B, WDR13, SCARNA9L, FMR1NB, GLA, GAGE12G, OCRL, CT83, THOC2, MIR223, ZDHHC9, PNMA6A, MIR505, EDA2R,
HCFC1, GK, MAGED1, ZNF157, CSAG3, HSFX3, MIR374B, GAGE2C, LOC101928128, CTAG1A, HSFX1, CSTF2, XAGE3, MIR4536-2, WDR44, PNMA5, MIR509-3, YY2, IDH3G, MIR676, PRKX-AS1, P2RY8, MIR4767, MAGEA3, RTL8C,
CRLF2, FAM236B, LINC01281, TKTL1, MXRA5, TMEM255A, ZCCHC18, PRICKLE3, GPRASP2, SH3KBP1, REPS2, MIR500A, PRDX4, PHF6, UBE2E4P, SLC6A14, SNX12, GNL3L, RTL4, GAGE12H, FTSJ1, CNGA2, TRPC5OS, TCP11X2, GAGE12I,
PFKFB1, SSX8P, CCDC22, CYBB, NHSL2, EOLA1, MIR532, MIR18B, CXorf65, EFHC2, PPP1R3F, MMGT1, RP2, FMR1, LOC101927476, GTPBP6, ENOX2, ERCC6L, LINC00685, SPIN3, LINC02243, MTRNR2L10, MED14, IL13RA2, RHOXF2B,
CTAG2, GPC4, XKRX, FTHL18P, SSX2B, COL4A5, LUZP4, SNORD61, MAGEA1, F8A1, VCX3B, BCORL1, SAGE1, FANCB, CAPN6, INTS6L-AS1, MIR501, NXF4, SPANXD, MIR767, TENT5D, PCYT1B, LOC100132831, IDS, MID2,
MIR4666B, NDUFB11, SLITRK2, MAGEH1, GAGE12E, MAGEB10, MIR1912, BRDTP1, MIR514A1, SPANXN1, ARX, MAGEB2, SSX4B, NDUFA1, SYAP1, TMEM185A, NRK, HDX, MIR4769, RPS6KA6, AKAP14, EIF2S3, DCAF12L2, GABRA3, HUWE1,
LDOC1, SPRY3, BRS3, AGTR2, LOC100126447, CT45A5, MAGEE2, MID1IP1, SLC10A3, HNRNPH2, DACH2, GPKOW, CLDN34, MIR513A1, CITED1, MAGEC3, RADX, SMIM10L2B, NLGN3, FAM223A, LOC100421746, LINC01496, PTCHD1, DHRSX, MIR421,
PIGA, SSX9P, KRABD4, EIF1AX, MIR892C, VAMP7, DDX3X, GAGE5, SCML2, GAGE2E, NUDT10, MBTPS2, MAOB, FGF13, MIR4329, XK, CT47A2, SPIN4, MAGEA12, CUL4B, MAOA, LINC00630, SRPK3, DENND10P1, OPHN1,
MIR513C, VSIG4, FRMPD3, TEX13B, LOC101928335, OPN1MW3, BCLAF3, GPR101, CT47A12, CT47A1, MBNL3, SYN1, GPR173, SLC9A6, MAP7D3, PGRMC1, IL9R, MIR448, SSX1, PABPC1L2A, YIPF6, SLC25A53, FAM9B, XGY2, LOC100129291,
GAGE12D, DCAF8L1, MECP2, NKAPP1, NEXMIF, UQCRBP1, MAGEC2, MIR450A2, MIR19B2, TMEM164, GPR174, NBDY, MAGT1, TCEAL9, ACTRT1, GJB1, SYP-AS1, MIR106A, SLITRK4, PAGE5, IL2RG, SASH3, SH3BGRL, CT47A9, ZNF449,
SLC25A43, ZMAT1, ATRX, APLN, RPS6KA3, SNORA11, CASK, SMARCA1, ZDHHC15, LINC01278, SPANXN2, RBMXL3, RHOXF1-AS1, MIR325, ZNF185, FRMPD3-AS1, IL1RAPL2, GRPR, ITM2A, SLC25A6, FLNA, FRMD7, ABCD1, APOOL, MIR3937,
CDX4, CLTRN, AMELX, RS1, CD99L2, FAM47A, MIR98, CLCN4, PAGE2B
